Organism: Homo sapiens
Source: Harmonizome dataset HMDB Metabolites of Enzymes
Set type: metabolite
Association: protein-metabolite associations by manual literature curation
Measurement: association by literature curation

Genes (34):
- APOA4 (apolipoprotein A4)
- CETP (cholesteryl ester transfer protein)
- SLC27A1 (solute carrier family 27 member 1)
- APOC3 (apolipoprotein C3)
- PNLIP (pancreatic lipase)
- APOA1 (apolipoprotein A1)
- PNPLA3 (patatin like domain 3, 1-acylglycerol-3-phosphate O-acyltransferase)
- CEL (carboxyl ester lipase)
- MOGAT1 (monoacylglycerol O-acyltransferase 1)
- MTTP (microsomal triglyceride transfer protein)
- MOGAT2 (monoacylglycerol O-acyltransferase 2)
- MOGAT3 (monoacylglycerol O-acyltransferase 3)
- CPT2 (carnitine palmitoyltransferase 2)
- APOE (apolipoprotein E)
- LIPG (lipase G, endothelial type)
- DGAT1 (diacylglycerol O-acyltransferase 1)
- LIPF (lipase F, gastric type)
- P4HB (prolyl 4-hydroxylase subunit beta)
- PNLIPRP2 (pancreatic lipase related protein 2 (gene/pseudogene))
- CPT1B (carnitine palmitoyltransferase 1B)
- LIPC (lipase C, hepatic type)
- PNPLA4 (patatin like domain 4, phospholipase and triacylglycerol lipase)
- MGLL (monoglyceride lipase)
- CD36 (CD36 molecule (CD36 blood group))
- DGAT2 (diacylglycerol O-acyltransferase 2)
- APOB (apolipoprotein B)
- LIPE (lipase E, hormone sensitive type)
- APOA5 (apolipoprotein A5)
- CPT1A (carnitine palmitoyltransferase 1A)
- CES1 (carboxylesterase 1)
- PLB1 (phospholipase B1)
- PNLIPRP1 (pancreatic lipase related protein 1)
- LIPA (lipase A, lysosomal acid type)
- LPL (lipoprotein lipase)

Gene list: TG(22:1(13Z)/24:0/20:2n6)
Link: http://www.hmdb.ca/metabolites/HMDB51514
